Organism: Homo sapiens
Source: miEAA, NPInter mature

microRNAs (14):
- hsa-miR-103a-2-5p
- hsa-miR-15b-5p
- hsa-miR-16-1-3p
- hsa-miR-186-3p
- hsa-miR-195-3p
- hsa-miR-326
- hsa-miR-330-3p
- hsa-miR-424-5p
- hsa-miR-485-3p
- hsa-miR-497-3p
- hsa-miR-503-3p
- hsa-miR-613
- hsa-miR-6884-5p
- hsa-miR-876-5p

microRNA set: LRCH3
